# premature protein localization to cell division site

Organism: Schizosaccharomyces pombe
Source: PomBase single-locus phenotype annotations

A cell phenotype observed in the vegetative growth phase of the life cycle in which the localization of a protein to the site of cell division begins earlier than normal.

Genes whose perturbation gives this phenotype (4):
- pxl1 (paxillin-like protein Pxl1): pxl1-9A-(Cdk1-non-phosphorylatable) (amino_acid_mutation, Overexpression, microscopy) PMID:34133210
- gef1 (RhoGEF for Cdc42 (Gef1)): gef1delta (deletion, microscopy) PMID:37039135
- imp2 (F-BAR domain protein Imp2): imp2-11A (amino_acid_mutation, Not assayed or wild type, microscopy) PMID:34402513
- shk1 (PAK-like kinase Shk1): orb2-34 (unknown, Not assayed or wild type, microscopy) PMID:37039135

Identifier: FYPO:0007829
Synonyms: advanced protein localization to cell division site; precocious protein localization to cell division site; premature protein localisation to cell division site; premature protein localization to cell division site during vegetative growth
Parent terms: is a abnormal protein localization to cell division site
